# TG(20:3(5Z,8Z,11Z)/22:1(13Z)/20:4(5Z,8Z,11Z,14Z))

Organism: Homo sapiens
Source: Harmonizome dataset HMDB Metabolites of Enzymes
Set type: metabolite
Association: protein-metabolite associations by manual literature curation
Measurement: association by literature curation

Genes (34):
APOA1 APOA4 APOA5 APOB APOC3 APOE CD36 CEL CES1 CETP CPT1A CPT1B CPT2 DGAT1 DGAT2 LIPA LIPC LIPE LIPF LIPG LPL MGLL MOGAT1 MOGAT2 MOGAT3
MTTP P4HB PLB1 PNLIP PNLIPRP1 PNLIPRP2 PNPLA3 PNPLA4 SLC27A1

Link: http://www.hmdb.ca/metabolites/HMDB51110
